# fatty acid elongation, monounsaturated fatty acid

Organism: Rattus norvegicus
Source: Gene Ontology annotations
Aspect: biological process
Evidence codes: IBA biological aspect of ancestor; IDA direct assay; IEA electronic annotation; ISO sequence orthology; ISS sequence or structural similarity

Elongation of a fatty acid chain into which one C-C double bond has been introduced.

Genes annotated directly (7):
- Elovl4 (ELOVL fatty acid elongase 4): involved in, IBA
- Elovl7 (ELOVL fatty acid elongase 7): involved in, IBA; IEA
- Elovl3 (ELOVL fatty acid elongase 3): involved in, IBA; IEA; ISO
- Elovl6 (ELOVL fatty acid elongase 6): involved in, IDA PMID:12005057; IBA; IEA
- Elovl1 (ELOVL fatty acid elongase 1): involved in, IBA; IEA; ISO
- Elovl5 (ELOVL fatty acid elongase 5): involved in, ISS; IBA; IEA; ISO
- Elovl2 (ELOVL fatty acid elongase 2): involved in, IBA

Identifier: GO:0034625
Parent terms: is a fatty acid elongation, unsaturated fatty acid
